# abnormal protein localization to mitotic spindle

Organism: Schizosaccharomyces pombe
Source: PomBase single-locus phenotype annotations

A cell phenotype observed in the vegetative growth phase of the life cycle in which the localization of a protein to the mitotic spindle is abnormal.

Genes whose perturbation gives this phenotype (1):
- mto1 (gamma tubulin complex linker Mto1): mto1delta (deletion, microscopy) PMID:15772152

Further genes annotated to more specific terms (31):
- cut1 (separase)
- klp6 (kinesin-8 family plus-end directed microtubule motor Klp6)
- ase1 (antiparallel microtubule cross-linking factor Ase1)
- mdb1 (BRCT domain protein Mdb1)
- clp1 (Cdc14 family protein phosphatase Clp1)
- dad2 (DASH complex subunit Dad2)
- mde4 (microtubule-site clamp monopolin complex subunit Mde4)
- rad3 (ATR checkpoint kinase Rad3)
- ask1 (DASH complex subunit Ask1)
- pmk1 (MAP kinase Pmk1)
- imp1 (importin alpha family nuclear import signal receptor adaptor Imp1)
- bub1 (protein kinase Bub1)
- alp7 (kinetochore-associated protein Alp7)
- alp14 (microtubule polymerase alp14)
- cut7 (kinesin-5 family plus-end directed microtubule motor, bimC subfamily Cut7)
- dam1 (DASH complex subunit Dam1)
- rad21 (mitotic cohesin complex non-SMC subunit Rad21)
- cdc2 (cyclin-dependent protein kinase Cdk1/Cdc2)
- slp1 (ubiquitin ligase Slp1)
- mzt1 (putative mitotic spindle organizing protein Mzt1)
- cdc13 (G2/M B-type cyclin Cdc13)
- dis1 (TOG/XMAP215 microtubule plus end tracking polymerase Dis1)
- peg1 (CLASP family microtubule-associated protein)
- bir1 (survivin Bir1)
- klp9 (kinesin-6 family microtubule motor protein Klp9)
- klp5 (kinesin-8 family plus-end directed microtubule motor Klp5)
- sgo2 (shugoshin Sgo2)
- dri1 (RNA-binding protein involved in heterochromatin assembly Dri1)
- mis4 (adherin Mis4)
- atb2 (tubulin alpha 2)
- mes1 (protein Mes1)

Identifier: FYPO:0002824
Synonyms: abnormal protein localisation to mitotic spindle; abnormal protein localization to spindle during mitosis; abnormal protein localization to spindle during vegetative growth
Parent terms: is a abnormal protein localization during vegetative growth; is a abnormal protein localization to spindle
Child terms with annotated genes: decreased protein localization to mitotic spindle (9); abolished protein localization to mitotic spindle (15); delayed onset of protein localization to mitotic spindle (5); increased duration of protein localization to mitotic spindle (1); premature protein localization to mitotic spindle (2); increased protein localization to mitotic spindle (3); decreased protein localization to mitotic spindle midzone during anaphase B (4); abnormal protein localization to mitotic spindle midzone (12)
